Gene list: Lesion Of Sciatic Nerve
Species: Homo sapiens
Database: Harmonizome dataset DisGeNET Gene-Disease Associations
Link: https://www.disgenet.org/browser/0/1/0/C0154748
Set type: disease
Association: gene-disease associations curated from genetic association studies
Measurement: genetic association by data aggregation from genome-wide association and other genetic association studies

Genes (11):
- BAG1 (BAG cochaperone 1)
- CALCA (calcitonin related polypeptide alpha)
- CSF3 (colony stimulating factor 3)
- RARA (retinoic acid receptor alpha)
- RARB (retinoic acid receptor beta)
- RGS3 (regulator of G protein signaling 3)
- RGS4 (regulator of G protein signaling 4)
- RXRA (retinoid X receptor alpha)
- STAT3 (signal transducer and activator of transcription 3)
- STMN2 (stathmin 2)
- TET3 (tet methylcytosine dioxygenase 3)
